STAT1 (signal transducer and activator of transcription 1) (part 2 of 5)
Homo sapiens, TFLink, small- and large-scale evidence

Targets, continued:
CTSB, CTSC, CTSD, CTSF, CTSH, CTSL, CTSO, CTSS, CTSV, CTSW, CTSZ, CTTN, CTTNBP2, CTTNBP2NL, CTU1, CTU2, CTXN1, CTXN2, CTXN3, CUBN, CUEDC1, CUEDC2, CUL1, CUL2, CUL3,
CUL4A, CUL4B, CUL5, CUL7, CUL9, CUTA, CUTC, CUX1, CUZD1, CWC15, CWC22, CWC25, CWC27, CWF19L1, CWF19L2, CX3CL1, CX3CR1, CXADR, CXCL10, CXCL11, CXCL12, CXCL13, CXCL16, CXCL17, CXCL2,
CXCL3, CXCL8, CXCL9, CXCR1, CXCR2, CXCR3, CXCR4, CXCR5, CXCR6, CXorf38, CXorf58, CXorf65, CXorf66, CXXC1, CXXC4, CXXC5, CYB561, CYB561A3, CYB561D1, CYB561D2, CYB5A, CYB5B, CYB5D1, CYB5D2, CYB5R1,
CYB5R2, CYB5R3, CYB5R4, CYB5R5, CYBA, CYBB, CYBC1, CYBRD1, CYC1, CYCS, CYFIP1, CYFIP2, CYGB, CYLD, CYP19A1, CYP1A1, CYP1B1, CYP20A1, CYP24A1, CYP26A1, CYP26B1, CYP27B1, CYP2E1, CYP2R1, CYP2S1,
CYP2U1, CYP2W1, CYP39A1, CYP46A1, CYP4F11, CYP4F12, CYP4F22, CYP4V2, CYP51A1, CYP7B1, CYREN, CYRIA, CYRIB, CYSLTR1, CYSLTR2, CYSRT1, CYSTM1, CYTH1, CYTH2, CYTH3, CYTH4, CYTIP, CYTL1, CYYR1, CZIB,
D2HGDH, DAAM1, DAB1, DAB2, DAB2IP, DACH1, DACT3, DAD1, DAG1, DAGLA, DAGLB, DALRD3, DAND5, DAO, DAP, DAP3, DAPK1, DAPK2, DAPK3, DAPP1, DARS1, DARS2, DAW1, DAXX, DAZAP1,
DAZAP2, DBF4, DBF4B, DBI, DBN1, DBNDD1, DBNDD2, DBNL, DBP, DBR1, DBT, DBX1, DCAF1, DCAF10, DCAF11, DCAF12, DCAF13, DCAF15, DCAF16, DCAF17, DCAF4, DCAF5, DCAF6, DCAF7, DCAF8,
DCAKD, DCBLD1, DCBLD2, DCDC2, DCHS1, DCK, DCLK1, DCLRE1A, DCLRE1B, DCLRE1C, DCP1A, DCP1B, DCP2, DCPH1, DCSTAMP, DCTD, DCTN1, DCTN2, DCTN3, DCTN4, DCTN5, DCTN6, DCTPP1, DCUN1D1, DCUN1D2,
DCUN1D3, DCUN1D4, DCUN1D5, DCXR, DDA1, DDAH2, DDB1, DDB2, DDHD1, DDHD2, DDI2, DDIAS, DDIT3, DDIT4, DDN, DDO, DDOST, DDR1, DDR2, DDRGK1, DDX1, DDX10, DDX11, DDX17, DDX18,
DDX19A, DDX19B, DDX20, DDX21, DDX23, DDX24, DDX25, DDX27, DDX28, DDX31, DDX39A, DDX39B, DDX3X, DDX41, DDX42, DDX43, DDX46, DDX47, DDX49, DDX5, DDX50, DDX51, DDX52, DDX54, DDX55,
DDX56, DDX59, DDX6, DDX60, DDX60L, DEAF1, DECR1, DECR2, DEDD, DEDD2, DEF6, DEF8, DEFA4, DEFB1, DEFB118, DEFB121, DEFB123, DEFB124, DEFB136, DEGS1, DEGS2, DEK, DELE1, DEMA1, DENND10,
DENND1A, DENND1B, DENND1C, DENND2B, DENND2C, DENND2D, DENND3, DENND4A, DENND4B, DENND4C, DENND5A, DENND5B, DENND6A, DENND6B, DENR, DEPDC1, DEPDC1B, DEPDC4, DEPDC5, DEPDC7, DEPP1, DEPTOR, DERA, DERL1, DERL2,
DERL3, DERPC, DES, DESI1, DESI2, DET1, DEUP1, DEXI, DFFA, DFFB, DGAT1, DGAT2, DGCR2, DGCR6L, DGCR8, DGKA, DGKB, DGKD, DGKE, DGKG, DGKH, DGKI, DGKQ, DGKZ, DGLUCY,
DGUOK, DHCR24, DHCR7, DHDDS, DHDH, DHFR, DHFR2, DHODH, DHPS, DHRS1, DHRS11, DHRS12, DHRS13, DHRS3, DHRS4, DHRS4L2, DHRS7, DHRS7B, DHRS9, DHRSX, DHTKD1, DHX15, DHX16, DHX29, DHX30,
DHX32, DHX33, DHX34, DHX35, DHX36, DHX37, DHX38, DHX40, DHX57, DHX58, DHX8, DHX9, DIABLO, DIAPH1, DIAPH2, DIAPH3, DICER1, DIDO1, DIMT1, DIO1, DIO2, DIP2A, DIP2B, DIP2C, DIPK1A,
DIPK1B, DIPK2A, DIRAS1, DIS3, DIS3L, DIS3L2, DISC1, DISP2, DISP3, DIXDC1, DKC1, DKFZp434P228, DKK1, DKKL1, DLAT, DLC1, DLD, DLEC1, DLEU1, DLEU7, DLG1, DLG2, DLG3, DLG4, DLG5,
DLGAP2, DLGAP4, DLGAP5, DLL1, DLL3, DLL4, DLST, DLX1, DLX2, DLX3, DLX4, DMAC2, DMAC2L, DMAP1, DMC1, DMD, DMGDH, DMKN, DMPK, DMRTA2, DMRTC2, DMTF1, DMTN, DMWD, DMXL1,
DMXL2, DNA2, DNAAF1, DNAAF10, DNAAF11, DNAAF19, DNAAF2, DNAAF3, DNAAF4, DNAAF5, DNAAF6, DNAAF8, DNAAF9, DNAH1, DNAH10, DNAH10OS, DNAH11, DNAH12, DNAH14, DNAH17, DNAH2, DNAH6, DNAH7, DNAH8, DNAH9,
DNAI1, DNAI3, DNAI4, DNAI7, DNAJA1, DNAJA2, DNAJA3, DNAJA4, DNAJB1, DNAJB11, DNAJB12, DNAJB13, DNAJB14, DNAJB2, DNAJB4, DNAJB5, DNAJB6, DNAJB9, DNAJC1, DNAJC10, DNAJC11, DNAJC12, DNAJC13, DNAJC14, DNAJC16,
DNAJC17, DNAJC18, DNAJC19, DNAJC2, DNAJC21, DNAJC24, DNAJC25, DNAJC25-GNG10, DNAJC27, DNAJC28, DNAJC3, DNAJC30, DNAJC4, DNAJC5, DNAJC5B, DNAJC6, DNAJC7, DNAJC8, DNAJC9, DNAL1, DNAL4, DNALI1, DNASE1, DNASE1L1, DNASE1L2,
DNASE1L3, DNASE2, DNER, DNHD1, DNLZ, DNM1, DNM1L, DNM2, DNM3, DNMBP, DNMT1, DNMT3A, DNMT3B, DNPEP, DNPH1, DNTTIP1, DNTTIP2, DOC2A, DOC2B, DOCK10, DOCK11, DOCK2, DOCK4, DOCK5, DOCK6,
DOCK7, DOCK8, DOCK9, DOHH, DOK1, DOK2, DOK3, DOK4, DOK7, DOLK, DOLPP1, DONSON, DOP1A, DOP1B, DORIP1, DOT1L, DPAGT1, DPCD, DPEP2, DPF1, DPF2, DPF3, DPH1, DPH2, DPH3,
DPH5, DPH6, DPH7, DPM1, DPM2, DPM3, DPP10, DPP3, DPP4, DPP7, DPP8, DPP9, DPPA2, DPY19L1, DPY19L2, DPY19L3, DPY19L4, DPY30, DPYD, DPYSL2, DPYSL3, DPYSL4, DPYSL5, DQX1, DR1,
DRAM1, DRAM2, DRAP1, DRC10, DRC12, DRC2, DRC3, DRC4, DRC5, DRC7, DRC8, DRC9, DRD1, DRD2, DRG1, DRG2, DRGX, DROSHA, DSC2, DSC3, DSCAM, DSCAML1, DSCC1, DSCR4, DSCR8,
DSE, DSEL, DSG2, DSN1, DST, DSTN, DSTYK, DTD1, DTD2, DTL, DTNA, DTNB, DTNBP1, DTWD1, DTWD2, DTX1, DTX2, DTX3, DTX3L, DTX4, DTYMK, DUOX2, DUS1L, DUS2, DUS3L,
DUS4L, DUSP1, DUSP10, DUSP11, DUSP12, DUSP13B, DUSP14, DUSP15, DUSP16, DUSP18, DUSP19, DUSP2, DUSP22, DUSP23, DUSP26, DUSP28, DUSP3, DUSP4, DUSP5, DUSP6, DUSP7, DUT, DVL1, DVL2, DVL3,
DXO, DYM, DYNC1H1, DYNC1I1, DYNC1I2, DYNC1LI1, DYNC1LI2, DYNC2H1, DYNC2I1, DYNC2I2, DYNC2LI1, DYNLL1, DYNLL2, DYNLRB1, DYNLRB2, DYNLT1, DYNLT2, DYNLT2B, DYNLT3, DYNLT4, DYNLT5, DYRK1A, DYRK1B, DYRK2, DYRK3,
DYRK4, DYSF, DZANK1, DZIP1, DZIP1L, DZIP3, E2F1, E2F2, E2F3, E2F4, E2F5, E2F6, E2F7, E2F8, E4F1, EAF1, EAF2, EAPP, EARS2, EBAG9, EBF1, EBF4, EBI3, EBNA1BP2, EBP,
EBPL, ECD, ECE1, ECE2, ECEL1, ECH1, ECHDC1, ECHDC2, ECHDC3, ECHS1, ECI1, ECI2, ECM1, ECPAS, ECSIT, ECT2, EDAR, EDARADD, EDC3, EDC4, EDDM13, EDEM1, EDEM2, EDEM3, EDF1,
EDN1, EDN2, EDRF1, EEA1, EED, EEF1A1, EEF1AKMT1, EEF1AKMT2, EEF1AKMT3, EEF1AKMT4, EEF1AKMT4-ECE2, EEF1B2, EEF1D, EEF1E1, EEF1E1-BLOC1S5, EEF1G, EEF2, EEF2K, EEF2KMT, EEFSEC, EEIG1, EEIG2, EEPD1, EFCAB11, EFCAB12,
EFCAB13, EFCAB14, EFCAB3, EFCAB5, EFCAB6, EFCAB7, EFEMP2, EFHB, EFHC1, EFHC2, EFHD1, EFHD2, EFL1, EFNA1, EFNA3, EFNA4, EFNA5, EFNB1, EFNB2, EFR3A, EFR3B, EFS, EFTUD2, EGFL7, EGFR,
EGLN1, EGLN2, EGLN3, EGR1, EGR2, EGR3, EGR4, EHBP1, EHBP1L1, EHD1, EHD2, EHD3, EHD4, EHF, EHHADH, EHMT1, EHMT2, EI24, EID1, EID2, EID2B, EID3, EIF1, EIF1AD, EIF1AX,
EIF1AY, EIF1B, EIF2A, EIF2AK1, EIF2AK2, EIF2AK3, EIF2AK4, EIF2B1, EIF2B2, EIF2B3, EIF2B4, EIF2B5, EIF2D, EIF2S1, EIF2S2, EIF2S3, EIF3A, EIF3B, EIF3D, EIF3E, EIF3F, EIF3G, EIF3H, EIF3I, EIF3J,
EIF3K, EIF3L, EIF3M, EIF4A1, EIF4A2, EIF4A3, EIF4B, EIF4E, EIF4E1B, EIF4E2, EIF4E3, EIF4EBP1, EIF4EBP2, EIF4EBP3, EIF4ENIF1, EIF4G1, EIF4G2, EIF4G3, EIF4H, EIF5, EIF5A, EIF5A2, EIF5B, EIF6, EIPR1,
ELAC1, ELAC2, ELANE, ELAPOR1, ELAPOR2, ELAVL1, ELAVL3, ELF1, ELF2, ELF3, ELF4, ELF5, ELFN1, ELK1, ELK3, ELK4, ELL, ELL2, ELL3, ELMO1, ELMO2, ELMO3, ELMOD2, ELMOD3, ELN,
ELOA, ELOA2, ELOB, ELOC, ELOF1, ELOVL1, ELOVL2, ELOVL3, ELOVL4, ELOVL5, ELOVL6, ELOVL7, ELP1, ELP2, ELP3, ELP4, ELP5, ELP6, EMB, EMC1, EMC10, EMC2, EMC3, EMC4, EMC6,
EMC7, EMC8, EMC9, EMCN, EMD, EME1, EME2, EMG1, EMID1, EMILIN1, EMILIN2, EMILIN3, EML1, EML2, EML3, EML4, EML5, EML6, EMP1, EMP2, EMP3, EMSY, EMX1, ENAH, ENAM,
ENC1, ENDOD1, ENDOG, ENDOV, ENG, ENGASE, ENHO, ENKD1, ENKUR, ENO1, ENO2, ENO3, ENO4, ENOPH1, ENOSF1, ENOX1, ENOX2, ENPP1, ENPP2, ENPP3, ENPP4, ENSA, ENTPD1, ENTPD4, ENTPD5,
ENTPD6, ENTPD7, ENTPD8, ENTR1, ENTREP2, ENTREP3, ENY2, EOGT, EOLA1, EOLA2, EOMES, EP300, EP400, EP400P1, EPAS1, EPB41, EPB41L1, EPB41L2, EPB41L3, EPB41L4A, EPB41L4B, EPB41L5, EPB42, EPC1, EPC2,
EPCAM, EPDR1, EPG5, EPGN, EPHA1, EPHA10, EPHA2, EPHA3, EPHA4, EPHA6, EPHA7, EPHA8, EPHB2, EPHB3, EPHB4, EPHB6, EPHX1, EPHX2, EPHX3, EPM2A, EPM2AIP1, EPN1, EPN2, EPN3, EPOR,
EPPIN, EPRS1, EPS15, EPS15L1, EPS8, EPS8L1, EPS8L2, EPS8L3, EPSTI1, ERAL1, ERAP1, ERAP2, ERBB2, ERBB3, ERBB4, ERBIN, ERC1, ERCC1, ERCC2, ERCC3, ERCC4, ERCC5, ERCC6, ERCC6L, ERCC6L2,
ERCC8, EREG, ERF, ERFE, ERG, ERG28, ERGIC1, ERGIC2, ERGIC3, ERH, ERI1, ERI2, ERI3, ERICH1, ERICH6, ERLEC1, ERLIN1, ERLIN2, ERLN, ERMAP, ERMARD, ERMN, ERMP1, ERN1, ERN2,
ERO1A, ERO1B, ERP27, ERP29, ERP44, ERRFI1, ERV3-1, ERVK3-1, ESAM, ESCO1, ESCO2, ESD, ESF1, ESPL1, ESPN, ESPNL, ESR2, ESRP1, ESRP2, ESRRA, ESRRB, ESS2, ESYT1, ESYT2, ESYT3,
ETAA1, ETF1, ETFA, ETFB, ETFBKMT, ETFDH, ETFRF1, ETHE1, ETNK1, ETNK2, ETNPPL, ETS1, ETS2, ETV1, ETV2, ETV3, ETV3L, ETV4, ETV5, ETV6, ETV7, EVA1B, EVA1C, EVI2A, EVI2B,
EVI5, EVI5L, EVL, EVPL, EVPLL, EVX2, EWSR1, EXD1, EXD2, EXD3, EXO1, EXO5, EXOC1, EXOC1L, EXOC2, EXOC3, EXOC3L1, EXOC3L2, EXOC3L4, EXOC4, EXOC5, EXOC6, EXOC6B, EXOC7, EXOC8,
EXOG, EXOSC1, EXOSC10, EXOSC2, EXOSC3, EXOSC4, EXOSC5, EXOSC6, EXOSC7, EXOSC8, EXOSC9, EXPH5, EXT1, EXT2, EXTL1, EXTL2, EXTL3, EYA1, EYA2, EYA3, EYS, EZH1, EZH2, EZR, F11R,
F12, F13A1, F2, F2R, F2RL1, F2RL2, F2RL3, F3, F5, F8, FA2H, FAABTP, FAAH, FAAH2, FAAP100, FAAP20, FAAP24, FABP5, FABP6, FADD, FADS1, FADS2, FAF1, FAF2, FAH,
FAHD1, FAHD2A, FAHD2B, FAIM, FAIM2, FAM107A, FAM107B, FAM110A, FAM110B, FAM110C, FAM111A, FAM111B, FAM114A1, FAM114A2, FAM117A, FAM117B, FAM120A, FAM120AOS, FAM120B, FAM120C, FAM124A, FAM124B, FAM131A, FAM131C, FAM133B,
FAM135A, FAM13A, FAM13B, FAM13C, FAM149B1, FAM151A, FAM151B, FAM156A, FAM161A, FAM161B, FAM162A, FAM163B, FAM167A, FAM167B, FAM168A, FAM168B, FAM169A, FAM170A, FAM171A1, FAM171A2, FAM171B, FAM174A, FAM174B, FAM174C, FAM177A1,
FAM178B, FAM185A, FAM187A, FAM193A, FAM193B, FAM199X, FAM204A, FAM20A, FAM20B, FAM20C, FAM216A, FAM217B, FAM218A, FAM219A, FAM219B, FAM220A, FAM221A, FAM222A, FAM222B, FAM227A, FAM227B, FAM228A, FAM228B, FAM229B, FAM234A,
FAM234B, FAM237A, FAM241A, FAM241B, FAM24B, FAM32A, FAM3A, FAM3C, FAM3D, FAM43A, FAM43B, FAM47E, FAM50A, FAM50B, FAM53A, FAM53B, FAM53C, FAM76A, FAM76B, FAM78A, FAM81A, FAM81B, FAM86B1, FAM86C1P, FAM89A,
FAM89B, FAM8A1, FAM91A1, FAM9B, FAN1, FANCA, FANCB, FANCC, FANCD2, FANCE, FANCG, FANCI, FANCL, FANCM, FANK1, FAR1, FAR2, FARP1, FARP2, FARS2, FARSA, FARSB, FAS, FASN, FASTK,
FASTKD1, FASTKD2, FASTKD3, FASTKD4, FASTKD5, FAT2, FAU, FAXDC2, FBF1, FBH1, FBL, FBLIM1, FBLL1, FBLN1, FBLN2, FBLN5, FBLN7, FBN2, FBN3, FBP1, FBP2, FBRS, FBRSL1, FBXL12, FBXL13,
FBXL14, FBXL15, FBXL16, FBXL17, FBXL18, FBXL19, FBXL2, FBXL20, FBXL3, FBXL4, FBXL5, FBXL6, FBXL8, FBXL9P, FBXO10, FBXO11, FBXO15, FBXO16, FBXO17, FBXO2, FBXO21, FBXO22, FBXO24, FBXO25, FBXO28,
FBXO3, FBXO30, FBXO31, FBXO32, FBXO33, FBXO34, FBXO36, FBXO38, FBXO39, FBXO4, FBXO41, FBXO42, FBXO43, FBXO44, FBXO45, FBXO46, FBXO47, FBXO48, FBXO5, FBXO6, FBXO7, FBXO8, FBXO9, FBXW11, FBXW2,
FBXW4, FBXW5, FBXW7, FBXW8, FBXW9, FCAMR, FCAR, FCER1A, FCER1G, FCER2, FCF1, FCGR1A, FCGR1BP, FCGR2A, FCGR3A, FCGR3B, FCGRT, FCHO1, FCHO2, FCHSD1, FCHSD2, FCMR, FCN1, FCRL1, FCRL5,
FCRL6, FCRLA, FCRLB, FCSK, FDFT1, FDPS, FDX1, FDX2, FDXACB1, FDXR, FECH, FEM1A, FEM1B, FEM1C, FEN1, FER, FERMT1, FERMT2, FERMT3, FERRY3, FES, FEV, FEZ1, FEZ2, FEZF1,
FFAR2, FFAR3, FFAR4, FGD2, FGD3, FGD4, FGD6, FGF1, FGF11, FGF12, FGF13, FGF14, FGF18, FGF2, FGF22, FGF4, FGF8, FGF9, FGFBP2, FGFR1, FGFR1OP2, FGFR2, FGFR3, FGFR4, FGFRL1,
FGGY, FGL1, FGL2, FGR, FH, FHAD1, FHIP1A, FHIP1B, FHIP2A, FHIP2B, FHIT, FHL1, FHL2, FHL3, FHOD1, FHOD3, FIBCD1, FIBP, FICD, FIG4, FIGNL1, FILIP1L, FIMP1, FIP1L1, FIRRM,
FIS1, FITM2, FIZ1, FJX1, FKBP10, FKBP14, FKBP15, FKBP1A, FKBP1B, FKBP2, FKBP3, FKBP4, FKBP5, FKBP7, FKBP8, FKBP9, FKBPL, FKRP, FKTN, FLAD1, FLCN, FLI1, FLII, FLNA, FLNB,
FLOT1, FLOT2, FLRT2, FLT1, FLT3, FLT3LG, FLT4, FLVCR1, FLVCR2, FLYWCH1, FLYWCH2, FMC1, FMN1, FMNL1, FMNL2, FMNL3, FMO4, FMO5, FMR1, FN1, FN3K, FN3KRP, FNBP1, FNBP1L, FNBP4,
FNDC1, FNDC10, FNDC11, FNDC3A, FNDC3B, FNDC4, FNDC5, FNDC8, FNIP1, FNIP2, FNTA, FNTB, FOCAD, FOLR1, FOLR2, FOLR3, FOS, FOSB, FOSL1, FOSL2, FOXA1, FOXA3, FOXB1, FOXC1, FOXC2,
FOXD1, FOXD3, FOXF1, FOXF2, FOXH1, FOXI2, FOXJ1, FOXJ2, FOXJ3, FOXK1, FOXK2, FOXL1, FOXL2, FOXL2NB, FOXM1, FOXN1, FOXN2, FOXN3, FOXO1, FOXO3, FOXO4, FOXO6, FOXP1, FOXP2, FOXP3,
FOXP4, FOXRED1, FOXRED2, FOXS1, FPGS, FPGT, FPR1, FPR2, FPR3, FRA10AC1, FRAT1, FRAT2, FREM1, FREM3, FRG1, FRK, FRMD3, FRMD4A, FRMD4B, FRMD5, FRMD6, FRMD8, FRRS1, FRS2, FRS3,
FRY, FRYL, FSAF1, FSCN1, FSCN2, FSCN3, FSD1, FSD1L, FSIP1, FSIP2, FST, FSTL3, FTCD, FTCDNL1, FTH1, FTL, FTO, FTSJ1, FTSJ3, FUBP1, FUBP3, FUCA1, FUCA2, FUNDC1, FUNDC2,
FUOM, FURIN, FUS, FUT1, FUT4, FUT5, FUT6, FUT7, FUT8, FUT9, FUZ, FXN, FXR1, FXR2, FXYD2, FXYD3, FXYD5, FXYD6, FXYD7, FYB1, FYB2, FYCO1, FYN, FYRD1, FYTTD1,
FZD1, FZD2, FZD3, FZD4, FZD5, FZD6, FZD7, FZD8, FZD9, FZR1, G0S2, G2E3, G3BP1, G3BP2, G6PC3, G6PD, GAA, GAB1, GAB2, GAB3, GAB4, GABARAP, GABARAPL1, GABARAPL2, GABBR1,
GABBR2, GABPA, GABPB1, GABPB2, GABRA5, GABRE, GABRG1, GABRG3, GABRP, GABRR3, GAD1, GAD2, GADD45A, GADD45B, GADD45G, GADD45GIP1, GAK, GAL3ST1, GAL3ST4, GALC, GALE, GALK1, GALK2, GALM, GALNS,
GALNT1, GALNT10, GALNT11, GALNT12, GALNT13, GALNT14, GALNT16, GALNT18, GALNT2, GALNT3, GALNT4, GALNT6, GALNT7, GALNT9, GALT, GAMT, GAN, GANAB, GANC, GAPDH, GAPT, GAPVD1, GAR1, GAREM1, GAREM2,
GARIN2, GARIN4, GARIN5A, GARNL3, GARRE1, GARS1, GART, GAS1, GAS2, GAS2L1, GAS2L2, GAS2L3, GAS7, GASK1A, GASK1B, GAST, GATA1, GATA2, GATA3, GATA4, GATA5, GATA6, GATAD1, GATAD2A, GATAD2B,
GATB, GATC, GATD1, GATD3, GATD3B, GATM, GBA1, GBA2, GBE1, GBF1, GBGT1, GBP1, GBP2, GBP3, GBP4, GBP5, GBP7, GBX1, GBX2, GCA, GCAT, GCC1, GCC2, GCDH, GCFC2,
GCH1, GCHFR, GCKR, GCLC, GCLM, GCN1, GCNT1, GCNT2, GCNT3, GCSAM, GCSAML, GCSH, GDA, GDAP1, GDAP2, GDE1, GDF1, GDF11, GDF15, GDF2, GDF3, GDF5, GDF7, GDF9, GDI1,
GDI2, GDPD1, GDPD5, GDPGP1, GEM, GEMIN2, GEMIN4, GEMIN5, GEMIN6, GEMIN7, GEMIN8, GEN1, GET1, GET3, GET4, GFAP, GFER, GFI1, GFI1B, GFM1, GFM2, GFOD1, GFOD2, GFPT1, GFPT2,
GFRA2, GFUS, GFY, GGA1, GGA2, GGA3, GGACT, GGCT, GGCX, GGH, GGN, GGNBP2, GGPS1, GGT1, GGT7, GH1, GH2, GHDC, GHITM, GHRH, GHRHR, GHRL, GID4, GID8, GIGYF1,
GIGYF2, GIMAP1, GIMAP1-GIMAP5, GIMAP2, GIMAP4, GIMAP5, GIMAP7, GIMAP8, GIN1, GINM1, GINS1, GINS2, GINS3, GINS4, GIPC1, GIPC2, GIT1, GIT2, GJA1, GJA3, GJA4, GJA5, GJB2, GJB5, GJB7,
GJC1, GJC2, GJC3, GK, GK2, GK5, GLA, GLB1, GLB1L, GLCCI1, GLCE, GLDC, GLE1, GLG1, GLI1, GLI2, GLI3, GLI4, GLIPR1, GLIPR1L1, GLIPR1L2, GLIPR2, GLIS1, GLIS2, GLIS3,
GLMN, GLMP, GLO1, GLOD4, GLP1R, GLP2R, GLRA1, GLRA3, GLRB, GLRX, GLRX2, GLRX3, GLRX5, GLS, GLS2, GLT8D1, GLT8D2, GLTP, GLUD1, GLUD2, GLUL, GLYCTK, GLYR1, GM2A, GMCL1,
GMDS, GMEB1, GMEB2, GMFB, GMFG, GMIP, GMNC, GMNN, GMPPA, GMPPB, GMPR, GMPR2, GMPS, GNA11, GNA12, GNA13, GNA15, GNAI1, GNAI2, GNAI3, GNAL, GNAO1, GNAQ, GNAS, GNAT1,
GNAT2, GNAZ, GNB1, GNB1L, GNB2, GNB3, GNB4, GNB5, GNE, GNG10, GNG11, GNG12, GNG2, GNG3, GNG5, GNG7, GNGT2, GNL1, GNL2, GNL3, GNL3L, GNMT, GNPAT, GNPDA1, GNPDA2,
GNPNAT1, GNPTAB, GNPTG, GNRH2, GNS, GOLGA1, GOLGA2, GOLGA3, GOLGA4, GOLGA5, GOLGA6A, GOLGA7, GOLGA7B, GOLGA8A, GOLGA8B, GOLGB1, GOLIM4, GOLM1, GOLM2, GOLPH3, GOLPH3L, GOLT1A, GOLT1B, GON4L, GON7,
GOPC, GORAB, GORASP1, GORASP2, GOSR1, GOSR2, GOT1, GOT2, GP1BA, GP5, GP6, GPA33, GPAA1, GPALPP1, GPAM, GPANK1, GPAT3, GPAT4, GPATCH11, GPATCH2, GPATCH2L, GPATCH3, GPATCH4, GPATCH8, GPBAR1,
GPBP1, GPBP1L1, GPC1, GPC2, GPC4, GPCPD1, GPD1, GPD1L, GPD2, GPER1, GPHN, GPHRA, GPHRB, GPI, GPKOW, GPLD1, GPM6B, GPN1, GPN2, GPN3, GPNMB, GPR107, GPR108, GPR132, GPR137,
GPR137B, GPR137C, GPR141, GPR146, GPR152, GPR153, GPR155, GPR156, GPR157, GPR158, GPR15LG, GPR160, GPR161, GPR162, GPR17, GPR174, GPR176, GPR18, GPR180, GPR183, GPR19, GPR20, GPR21, GPR3, GPR33,
GPR35, GPR37, GPR37L1, GPR39, GPR4, GPR55, GPR6, GPR62, GPR63, GPR65, GPR68, GPR82, GPR84, GPR85, GPR87, GPR88, GPRASP3, GPRC5A, GPRC5B, GPRC5C, GPRIN1, GPRIN2, GPRIN3, GPS1, GPS2,
GPSM1, GPSM2, GPSM3, GPT2, GPX1, GPX2, GPX3, GPX4, GPX7, GPX8, GRAMD1A, GRAMD1B, GRAMD1C, GRAMD2A, GRAMD2B, GRAMD4, GRAP2, GRB10, GRB2, GREB1, GREM2, GRHL1, GRHL2, GRHL3, GRHPR,
GRIA2, GRID2, GRIFIN, GRIK4, GRIK5, GRIN1, GRIN2A, GRIN2B, GRIN2C, GRIN3B, GRINA, GRIP2, GRIPAP1, GRK1, GRK2, GRK3, GRK4, GRK5, GRK6, GRM1, GRM2, GRM3, GRM6, GRM8, GRN,
GRPEL1, GRPEL2, GRPR, GRSF1, GRTP1, GRWD1, GSAP, GSC, GSDMA, GSDMB, GSDMC, GSDMD, GSDME, GSE1, GSG1, GSK3A, GSK3B, GSKIP, GSN, GSPT1, GSPT2, GSR, GSS, GSTA4, GSTA5,
GSTCD, GSTK1, GSTM1, GSTM2, GSTM3, GSTM4, GSTO1, GSTO2, GSTP1, GSTZ1, GSX1, GTF2A1, GTF2A2, GTF2B, GTF2E1, GTF2E2, GTF2F1, GTF2F2, GTF2H1, GTF2H2C, GTF2H3, GTF2H4, GTF2H5, GTF2I, GTF2IRD1,
GTF2IRD2B, GTF3A, GTF3C1, GTF3C2, GTF3C3, GTF3C4, GTF3C5, GTF3C6, GTPBP1, GTPBP10, GTPBP2, GTPBP3, GTPBP4, GTPBP6, GTPBP8, GTSE1, GTSF1, GTSF1L, GUCA2A, GUCD1, GUCY1B1, GUCY2D, GUF1, GUK1, GULP1,
GUSB, GVQW3, GXYLT1, GXYLT2, GYG1, GYG2, GYPC, GYPE, GYS1, GZF1, GZMA, H1-0, H1-10, H1-2, H1-3, H1-4, H1-5, H1-6, H1-8, H2AC11, H2AC12, H2AC14, H2AC18, H2AC20, H2AC21,
H2AC25, H2AC4, H2AC6, H2AC7, H2AJ, H2AX, H2AZ1, H2AZ2, H2BC11, H2BC12, H2BC13, H2BC14, H2BC15, H2BC17, H2BC18, H2BC21, H2BC26, H2BC3, H2BC4, H2BC5, H2BC9, H3-3A, H3C1, H3C15, H4C1,
H6PD, HAAO, HABP2, HABP4, HACD1, HACD2, HACD3, HACD4, HACE1, HACL1, HACL2, HADH, HADHA, HADHB, HAGH, HAGHL, HAL, HAMP, HAP1, HAPLN1, HAPLN3, HAPLN4, HAPSTR1, HARBI1, HARS1,
HARS2, HAS2, HAS3, HASPIN, HAT1, HAUS1, HAUS2, HAUS3, HAUS4, HAUS5, HAUS6, HAUS7, HAUS8, HAVCR1, HAVCR2, HAX1, HBD, HBEGF, HBG2, HBM, HBP1, HBQ1, HBS1L, HCAR1, HCAR2,
HCAR3, HCCS, HCFC1, HCFC1R1, HCFC2, HCK, HCLS1, HCN1, HCN2, HCN3, HCN4, HCST, HDAC1, HDAC10, HDAC11, HDAC2, HDAC3, HDAC4, HDAC5, HDAC6, HDAC7, HDAC8, HDAC9, HDC, HDDC3,
HDGF, HDGFL2, HDGFL3, HDHD2, HDHD3, HDHD5, HDIP1, HDLBP, HEATR1, HEATR3, HEATR5A, HEATR5B, HEATR6, HEBP1, HEBP2, HECA, HECTD1, HECTD2, HECTD3, HECTD4, HECW1, HECW2, HEG1, HELB, HELLS,
HELQ, HELZ, HELZ2, HEMGN, HEMK1, HEMK2, HENMT1, HEPACAM2, HEPH, HERC1, HERC3, HERC4, HERC5, HERC6, HERPUD1, HERPUD2, HES1, HES2, HES4, HES5, HES6, HES7, HESX1, HEXA, HEXB,
HEXD, HEXIM1, HEXIM2, HEY1, HEY2, HEYL, HFE, HGD, HGF, HGFAC, HGH1, HGS, HGSNAT, HHAT, HHATL, HHEX, HHIP, HHIPL1, HHIPL2, HIBADH, HIBCH, HIC1, HIC2, HID1, HIF1A,
HIF1AN, HIGD1A, HIGD2A, HIGD2B, HIKESHI, HILPDA, HINFP, HINT1, HINT2, HINT3, HIP1, HIP1R, HIPK1, HIPK2, HIPK3, HIRA, HIRIP3, HIVEP1, HIVEP2, HIVEP3, HJURP, HJV, HK1, HK2, HK3,
HLA-A, HLA-B, HLA-C, HLA-DMA, HLA-DMB, HLA-DPA1, HLA-DQA1, HLA-DRA, HLA-DRB1, HLA-DRB5, HLA-E, HLA-F, HLCS, HLF, HLTF, HLX, HM13, HMBOX1, HMBS, HMCES, HMCN2, HMG20A, HMG20B, HMGA1, HMGA2,
HMGB1, HMGB2, HMGB3, HMGCL, HMGCR, HMGCS1, HMGCS2, HMGN1, HMGN2, HMGN3, HMGN4, HMGN5, HMGXB3, HMGXB4, HMMR, HMOX1, HMOX2, HMSD, HMX3, HNF4A, HNF4G, HNMT, HNRNPA0, HNRNPA1, HNRNPA2B1,
HNRNPA3, HNRNPAB, HNRNPC, HNRNPD, HNRNPDL, HNRNPF, HNRNPH1, HNRNPH2, HNRNPH3, HNRNPK, HNRNPL, HNRNPLL, HNRNPM, HNRNPR, HNRNPU, HNRNPUL1, HNRNPUL2, HNRNPUL2-BSCL2, HOMER1, HOMER2, HOMER3, HOMEZ, HOOK1, HOOK2, HOOK3,
HOXA1, HOXA10, HOXA11, HOXA13, HOXA4, HOXA5, HOXA6, HOXA7, HOXA9, HOXB2, HOXB3, HOXB5, HOXB6, HOXB9, HOXC10, HOXC11, HOXC13, HOXC4, HOXC5, HOXC9, HOXD11, HOXD12, HOXD3, HOXD4, HOXD8,
HP1BP3, HPCA, HPCAL1, HPCAL4, HPDL, HPF1, HPGD, HPGDS, HPN, HPRT1, HPS1, HPS3, HPS4, HPS5, HPS6, HPSE, HPSE2, HPX, HR, HRAS, HRCT1, HRH1, HRH2, HRH3, HRK,
HROB, HS1BP3, HS2ST1, HS3ST1, HS3ST2, HS3ST3B1, HS6ST1, HS6ST2, HS6ST3, HSBP1, HSBP1L1, HSCB, HSD11B1, HSD11B1L, HSD17B10, HSD17B11, HSD17B12, HSD17B14, HSD17B2, HSD17B4, HSD17B6, HSD17B7, HSD17B8, HSD3B1, HSD3B7,
HSDL1, HSDL2, HSF1, HSF2, HSF2BP, HSF4, HSH2D, HSP90AA1, HSP90AB1, HSP90B1, HSPA12A, HSPA13, HSPA14, HSPA1A, HSPA1B, HSPA1L, HSPA2, HSPA4, HSPA4L, HSPA5, HSPA6, HSPA8, HSPA9, HSPB1, HSPB6,
HSPB9, HSPBAP1, HSPBP1, HSPD1, HSPE1, HSPE1-MOB4, HSPG2, HSPH1, HTATIP2, HTATSF1, HTD2, HTR1A, HTR1B, HTR1D, HTR1E, HTR3A, HTR3C, HTR4, HTR5A, HTR6, HTR7, HTRA2, HTRA3, HTRA4, HTT,
HUNK, HUS1, HUWE1, HVCN1, HYAL1, HYAL2, HYAL3, HYCC1, HYCC2, HYI, HYKK, HYLS1, HYOU1, HYPK, IAH1, IARS1, IARS2, IBA57, IBTK, ICA1, ICA1L, ICAM1, ICAM2, ICAM3, ICAM4,
ICAM5, ICE1, ICE2, ICMT, ICOS, ID1, ID2, ID3, ID4, IDE, IDH1, IDH2, IDH3A, IDH3B, IDH3G, IDI1, IDNK, IDO1, IDS, IDUA, IER2, IER3, IER3IP1, IER5, IER5L,
IFFO1, IFFO2, IFI16, IFI27, IFI27L1, IFI27L2, IFI30, IFI35, IFI44, IFI44L, IFI6, IFIH1, IFIT1, IFIT2, IFIT3, IFIT5, IFITM1, IFITM10, IFITM2, IFITM3, IFNA1, IFNA14, IFNA2, IFNAR1, IFNAR2,
IFNB1, IFNG, IFNGR1, IFNGR2, IFNL1, IFNLR1, IFNW1, IFRD1, IFRD2, IFT122, IFT140, IFT172, IFT20, IFT22, IFT25, IFT27, IFT38, IFT43, IFT46, IFT52, IFT54, IFT56, IFT57, IFT70A, IFT70B,
IFT74, IFT80, IFT81, IFT88, IFTAP, IGBP1, IGDCC3, IGDCC4, IGF1R, IGF2BP1, IGF2BP2, IGF2BP3, IGF2R, IGFBP2, IGFBP3, IGFBP4, IGFBP6, IGFBP7, IGFBPL1, IGFL2, IGFL4, IGFLR1, IGFN1, IGHA1, IGHA2,
IGHD3-10, IGHD3-9, IGHD5-12, IGHMBP2, IGHV1-3, IGHV1OR21-1, IGHV3-11, IGHV3-21, IGKV6D-41, IGLJ1, IGLJ3, IGLV1-40, IGLV1-47, IGLV1-51, IGLV11-55, IGLV2-18, IGLV3-12, IGLV3-19, IGLV3-21, IGLV3-32, IGLV6-57, IGSF11, IGSF22, IGSF3, IGSF6,
IGSF8, IGSF9, IGSF9B, IHH, IK, IKBIP, IKBKB, IKBKE, IKBKG, IKZF1, IKZF2, IKZF3, IKZF4, IKZF5, IL10, IL10RA, IL10RB, IL11, IL11RA, IL12A, IL12B, IL12RB1, IL13RA1, IL13RA2, IL15,
IL15RA, IL16, IL17D, IL17RA, IL17RB, IL17RC, IL17RD, IL17RE, IL18, IL18BP, IL18R1, IL18RAP, IL19, IL1A, IL1B, IL1R1, IL1R2, IL1RAP, IL1RN, IL20, IL20RA, IL20RB, IL21R, IL22RA1, IL23A,
IL23R, IL24, IL27, IL27RA, IL2RA, IL2RB, IL2RG, IL3, IL31RA, IL32, IL33R, IL34, IL36R, IL3RA, IL40, IL4I1, IL4R, IL5, IL5RA, IL6, IL6R, IL6ST, IL7, IL7R, IL9R,
ILDR2, ILF2, ILF3, ILK, ILKAP, ILRUN, IMMP1L, IMMP2L, IMMT, IMP3, IMP4, IMPA1, IMPA2, IMPACT, IMPDH1, IMPDH2, IMPG1, INAFM1, INAFM2, INAVA, INCA1, INCENP, INF2, ING1, ING2,
ING3, ING4, ING5, INHA, INHBA, INIP, INKA1, INKA2, INMT, INO80, INO80B, INO80B-WBP1, INO80C, INO80D, INO80E, INPP1, INPP4A, INPP4B, INPP5A, INPP5B, INPP5D, INPP5E, INPP5F, INPP5K, INPPL1,
INSIG1, INSIG2, INSL6, INSM1, INSM2, INSR, INSRR, INSYN2A, INTS1, INTS10, INTS11, INTS12, INTS13, INTS14, INTS15, INTS2, INTS3, INTS4, INTS5, INTS6, INTS6L, INTS7, INTS8, INTS9, INTU,
INVS, IP6K1, IP6K2, IPCEF1, IPMK, IPO11, IPO13, IPO4, IPO5, IPO7, IPO8, IPO9, IPPK, IQANK1, IQCB1, IQCC, IQCE, IQCF2, IQCH, IQCK, IQCN, IQGAP1, IQGAP2, IQGAP3, IQSEC1,
IQSEC2, IQSEC3, IQUB, IRAG2, IRAK1, IRAK1BP1, IRAK2, IRAK3, IRAK4, IREB2, IRF1, IRF2, IRF2BP1, IRF2BP2, IRF2BPL, IRF3, IRF4, IRF5, IRF6, IRF7, IRF8, IRF9, IRGQ, IRS2, IRX1,
IRX5, IRX6, ISCA1, ISCA2, ISCU, ISG15, ISG20, ISG20L2, ISL2, ISLR2, ISM1, ISM2, ISOC1, ISOC2, IST1, ISY1, ISYNA1, ITCH, ITFG1, ITFG2, ITGA1, ITGA10, ITGA11, ITGA2, ITGA2B
